POU2F3 (POU class 2 homeobox 3)
Homo sapiens, ChEA3 tissue library, breast

Content: genes co-expressed with the factor in samples of this tissue

Co-expressed genes (300):
DMC1 GPR83 ZNF555 ZAN RP11-548K12.6 PEAK3 AC114814.2 OR51S1 IL17B MTND2P17 OR4A4P TMEM17 ECM1P2 OR7A18P MRPS21P2 AC002523.1 FGF6 KRT74 RPSAP34 OR2P1P DMRTB1 RP1-159M24.1 RP11-345P4.11 OR10H1 RP11-20P5.2
AC068831.12 LY6L SLC4A9 UGT2A2 ACTL7B FGFR3P1 AC138035.3 SHC1P1 BMS1P8 GAPDHP45 IZUMO1R AC093166.2 DUSP8P2 ACNATP CTD-2555K7.3 POM121L10P NPAP1P6 DPEP3 RP5-998G20.1 IMP3P1 U51561.1 KRT8P19 AC062016.2 RPSAP66 CICP7
C10orf62 RP11-351O2.2 R3HDM4 NYX CBFA2T2 PHOX2B RP4-562J12.1 CLRN2 RP1-169K13.3 TNRC18P2 PDE4C SPMAP1 PURA IFNA10 GNAT1 RP11-570J4.2 MARK2P17 AC097523.1 UBBP3 GYG1P1 ADAMTSL1 OR2L1P OR4B1 LA16C-60H5.7 CAPZA3
RP11-548K12.7 AF238378.7 TBR1 DRD3 RP11-963H1.1 SERPINA2 TAAR2 AC104131.1 NUS1P3 SPATA31F2P CH507-236L23.5 GGTA2P IFNLR1 CCDC27 RUFY3 OR4G4P DAGLB RPL34P29 ASIC2 LHFPL1 SLC25A36P1 FATE1 AC006130.4 POU5F1P6 AC111200.7
BCAR1P2 RP11-344N17.6 TAS1R2 KRTAP4-5 RP11-420L9.2 GLUD1P3 RP11-492D6.3 MAGEA10 POM121L4P LGI3 NTSR2 RP11-417B4.3 SLAMF1 GAPDHP23 RP11-959I15.1 OR6J1 RP11-810H18.1 RP11-29B11.5 OR1A1 KRT27 OR4A42P AC006022.4 RP11-6B19.3 CDNF MUC17
AC013399.3 TTBK1 GLTPD2 ALG1L15P CICP19 TMEM235 KRTAP5-5 RP11-116B19.2 RP13-672B3.5 HMGB3P7 CST13P TMEM229A AQP2 BPIFB4 KIR2DL2 OR7A1P KRTAP10-3 IGHVII-78-1 REG1B HIGD1AP14 RP11-395C3.1 MAG PLPP4 OR2T27 MPC1L
GRAMD4P6 RPL18AP16 CRLF2 RASGRP3 RRP7A PGA5 RBM8B SALL4P6 LCN9 RP11-404G16.2 SSTR4 DNAJB1P1 KRTAP4-1 DUSP8P1 FKBP11 TEX55 ADAD1 SLC36A3 RP11-424C20.2 TMEM97P1 ZNF688 RPSAP15 CCN6 RP11-457I16.4 AC008686.1
IL3 AC104308.2 CTDP1 MTCO1P52 MRGPRX3 R3HDML NR1H3 ZMYND15 OPN4 AC005722.4 IGKV2D-18 DNAAF10 SSX6P SERPINH1P1 DENND1C KRT42P SFPQP1 RP11-368P15.1 GLT6D1 SNX18P9 GOLGA2P4 HNRNPA1P39 CSTL1 RIBC1 LIPM
ATOH7 SIGLEC12 ZNF415 RP11-1360M22.2 CAPN14 CLUHP3 OR8G1 GCM1 ATP4A CELF5 GAPDHP21 GLUD1P2 KCNT2 BARHL1 AC010240.3 IGHVII-53-1 RFKP2 HMGN1P2 USF1 OR2A7 DMRTA2 PRSS36 NF1P12 FAM135B POU5F1
RP11-1109M24.13 OR2L2 ZBTB3 RP11-356C4.6 OTOF CDH12 NKX2-3 MROH4P VRTN CACTIN DFFB MNX1 RP11-24M17.5 CD2 PPIL6 CTC-295J13.3 RP11-335G20.7 ZNF274 ARL11 PTP4A1P3 MUC22 TOMM40L AL022345.10 GAPDHP48 ALG14
HYPK RP11-507M3.1 MEP1AP4 RP11-439M15.1 OR10H2 EXOC7P1 AC008132.13 RP11-267M23.6 MYLKP1 HLA-J KIF4CP RP13-93L13.2 BEST1 EMC3-AS1 EPC1 AF196972.4 TRIM24 NIFKP4 TMEM108 EMX2 BCRP2 CDKL1 RP5-903E17.2 MS4A10 AC005336.5
PGBD4 RPS2P45 CD3G SERAC1 RP11-72I8.2 CACNA1E ZNF66 CHRM2 SYCP3 AMER3 OR2A5 POM121L7P RP13-279N23.2 ABC7-42418200C9.1 TRIM49D2 AC009518.2 MROH7-TTC4 AC068044.1 RP11-409K20.7 SULT1A1 ACTG1P19 PRAMEF15 SLC25A6P1 OLA1P2 LMO3
